oxidoreductase activity, acting on single donors with incorporation of molecular oxygen, incorporation of two atoms of oxygen
Gallus gallus, Gene Ontology annotations

Catalysis of an oxidation-reduction (redox) reaction in which hydrogen or electrons are transferred from one donor, and two oxygen atoms is incorporated into a donor.

Identifier: GO:0016702
Parent terms: is a oxidoreductase activity, acting on single donors with incorporation of molecular oxygen; is a dioxygenase activity
Child terms with annotated genes: 3-hydroxyanthranilate 3,4-dioxygenase activity (1); beta-carotene 15,15'-dioxygenase activity (3); 4-hydroxyphenylpyruvate dioxygenase activity (2); arachidonate 5-lipoxygenase activity (1); homogentisate 1,2-dioxygenase activity (1); L-tryptophan 2,3-dioxygenase activity (2); acireductone dioxygenase (Ni2+-requiring) activity (1); acireductone dioxygenase [iron(II)-requiring] activity (1); carotenoid dioxygenase activity (2); cysteine dioxygenase activity (1); indoleamine 2,3-dioxygenase activity (1); cysteamine dioxygenase activity (1); 4-hydroxymandelate synthase activity (1); beta,beta-carotene-9',10'-cleaving oxygenase activity (1)
Aspect: molecular function
Evidence codes: IBA biological aspect of ancestor; IEA electronic annotation

Genes annotated directly (3):
- PTGS2 (prostaglandin-endoperoxide synthase 2): enables, IBA
- PTGS1 (prostaglandin-endoperoxide synthase 1 (prostaglandin G/H synthase and cyclooxygenase)): enables, IBA
- ALOX15B (arachidonate 15-lipoxygenase, type B): enables, IEA; IBA

Genes annotated directly: enables, IEA (7):
ADO, ALOX5, BCO1, BCO2, CDO1, IDO2, RPE65

Further genes annotated to more specific terms (6):
ADI1, HAAO, HGD, HPD, HPDL, TDO2
